Organism: Homo sapiens
Source: DSigDB
Evidence: PubChem bioassay activity

Targets (3):
- GBA1 (glucosylceramidase beta 1): Potency 7.9433 uM
- CYP1A2 (cytochrome P450 family 1 subfamily A member 2)
- SMN2 (survival of motor neuron 2, centromeric): Potency 11.2202 uM

Compound: DCQX
